Curated Gene Ontology annotations of one organism
Evidence codes: IDA direct assay; ISS sequence or structural similarity

NADPH binding (molecular function, GO:0070402)
- C5MRT8 (Methanol:N,N-dimethyl-4-nitrosoaniline oxidoreductase): enables, ISS

magnesium ion binding (molecular function, GO:0000287)
- C5MRT8: enables, ISS

oxidoreductase activity (molecular function, GO:0016491)
- C5MRT8: enables, IDA PMID:19875438

zinc ion binding (molecular function, GO:0008270)
- C5MRT8: enables, ISS

methanol oxidation (biological process, GO:0015946)
- C5MRT8: involved in, IDA PMID:19875438

Organism: Mycobacterium sp. DSM 3803
